Organism: Homo sapiens
Source: Gene Ontology annotations
Aspect: cellular component
Evidence codes: IEA electronic annotation

Genes annotated directly (1):
- LAS1L: part of, IEA

GO term: Las1 complex
A four subunit complex, that comprises all the necessary RNA processing enzymes (endonuclease, polynucleotide kinase, and exonuclease) to mediate 'cistronic rRNA transcript ITS2 (internal transcribed spacer) cleavage' (GO:0000448).
Identifier: GO:0090730
Parent terms: is a endoribonuclease complex; is a protein kinase complex; is a exoribonuclease complex; part of cytosol
